# salivary gland morphogenesis (GO:0007435)

Organism: Homo sapiens
Source: miEAA, GO Annotations indirect mature

microRNAs (57):
- hsa-miR-106a-5p
- hsa-miR-10a-5p
- hsa-miR-122-5p
- hsa-miR-130a-3p
- hsa-miR-137-3p
- hsa-miR-141-3p
- hsa-miR-142-5p
- hsa-miR-144-3p
- hsa-miR-145-5p
- hsa-miR-146a-5p
- hsa-miR-148a-3p
- hsa-miR-153-5p
- hsa-miR-15b-5p
- hsa-miR-17-5p
- hsa-miR-185-5p
- hsa-miR-193a-3p
- hsa-miR-199a-5p
- hsa-miR-19b-3p
- hsa-miR-200a-3p
- hsa-miR-21-5p
- hsa-miR-211-5p
- hsa-miR-23a-5p
- hsa-miR-23b-5p
- hsa-miR-24-3p
- hsa-miR-29a-3p
- hsa-miR-29b-1-5p
- hsa-miR-29b-3p
- hsa-miR-324-3p
- hsa-miR-335-5p
- hsa-miR-3661
- hsa-miR-3679-3p
- hsa-miR-3690
- hsa-miR-375-3p
- hsa-miR-378a-3p
- hsa-miR-378b
- hsa-miR-378c
- hsa-miR-378d
- hsa-miR-378e
- hsa-miR-378f
- hsa-miR-378h
- hsa-miR-378i
- hsa-miR-422a
- hsa-miR-4446-5p
- hsa-miR-5009-5p
- hsa-miR-510-3p
- hsa-miR-574-3p
- hsa-miR-590-5p
- hsa-miR-619-3p
- hsa-miR-631
- hsa-miR-633
- hsa-miR-663a
- hsa-miR-675-5p
- hsa-miR-6826-3p
- hsa-miR-6832-3p
- hsa-miR-744-5p
- hsa-miR-8058
- hsa-miR-93-5p
